# early phagosome membrane (GO:0036186)

Organism: Homo sapiens
Source: miEAA, GO Annotations indirect mature

microRNAs (31):
hsa-miR-5190, hsa-miR-487a-5p, hsa-miR-30e-3p, hsa-miR-30a-3p, hsa-miR-567, hsa-miR-487b-5p, hsa-miR-493-3p, hsa-miR-30d-3p, hsa-miR-297, hsa-miR-6834-3p, hsa-miR-495-3p, hsa-miR-197-3p, hsa-miR-1229-3p, hsa-miR-6511a-3p, hsa-miR-6511b-3p, hsa-miR-124-3p, hsa-miR-7-2-3p, hsa-miR-7-1-3p, hsa-miR-425-5p, hsa-miR-196a-5p, hsa-miR-6784-3p, hsa-miR-375-3p, hsa-miR-331-5p, hsa-miR-3117-5p, hsa-miR-5688,
hsa-miR-1255b-2-3p, hsa-miR-4276, hsa-miR-140-3p, hsa-miR-6862-3p, hsa-miR-6509-5p, hsa-miR-548an
